Compound: BENZOIN
Species: Homo sapiens
Database: DSigDB
Evidence: PubChem bioassay activity

Targets (1):
- APAF1 (apoptotic peptidase activating factor 1)
